Organism: Homo sapiens
Source: miEAA, NPInter mature

microRNAs (3):
- hsa-miR-216a-3p
- hsa-miR-296-3p
- hsa-miR-3681-3p

microRNA set: NONHSAG032212
